Organism: Mus musculus
Source: PathWhiz, Enrichment Map gene sets
Note: members projected from human orthologs

Genes (40):
- Abcc8 (ATP-binding cassette, sub-family C member 8)
- Abcc9 (ATP-binding cassette, sub-family C member 9)
- Adrb1 (adrenergic receptor, beta 1)
- Atp1a1 (ATPase, Na+/K+ transporting, alpha 1 polypeptide)
- Atp1a2 (ATPase, Na+/K+ transporting, alpha 2 polypeptide)
- Atp1a3 (ATPase, Na+/K+ transporting, alpha 3 polypeptide)
- Atp1b1 (ATPase, Na+/K+ transporting, beta 1 polypeptide)
- Atp1b2 (ATPase, Na+/K+ transporting, beta 2 polypeptide)
- Atp1b3 (ATPase, Na+/K+ transporting, beta 3 polypeptide)
- Atp2a2 (ATPase, Ca++ transporting, cardiac muscle, slow twitch 2)
- Cacna1c (calcium channel, voltage-dependent, L type, alpha 1C subunit)
- Cacna1g (calcium channel, voltage-dependent, T type, alpha 1G subunit)
- Cacna1h (calcium channel, voltage-dependent, T type, alpha 1H subunit)
- Cacna2d2 (calcium channel, voltage-dependent, alpha 2/delta subunit 2)
- Cacnb1 (calcium channel, voltage-dependent, beta 1 subunit)
- Chrm2 (cholinergic receptor, muscarinic 2, cardiac)
- Dlg1 (discs large MAGUK scaffold protein 1)
- Hcn4 (hyperpolarization-activated, cyclic nucleotide-gated K+ 4)
- Kcna5 (potassium voltage-gated channel, shaker-related subfamily, member 5)
- Kcnd3 (potassium voltage-gated channel, Shal-related family, member 3)
- Kcne1 (potassium voltage-gated channel, Isk-related subfamily, member 1)
- Kcne2 (potassium voltage-gated channel, Isk-related subfamily, gene 2)
- Kcnh2 (potassium voltage-gated channel, subfamily H (eag-related), member 2)
- Kcnj11 (potassium inwardly rectifying channel, subfamily J, member 11)
- Kcnj2 (potassium inwardly-rectifying channel, subfamily J, member 2)
- Kcnj3 (potassium inwardly-rectifying channel, subfamily J, member 3)
- Kcnj4 (potassium inwardly-rectifying channel, subfamily J, member 4)
- Kcnj5 (potassium inwardly-rectifying channel, subfamily J, member 5)
- Kcnj8 (potassium inwardly-rectifying channel, subfamily J, member 8)
- Kcnk1 (potassium channel, subfamily K, member 1)
- Kcnq1 (potassium voltage-gated channel, subfamily Q, member 1)
- Prkaca (protein kinase, cAMP dependent, catalytic, alpha)
- Prkar1a (protein kinase, cAMP dependent regulatory, type I, alpha)
- Ryr2 (ryanodine receptor 2, cardiac)
- Scn5a (sodium channel, voltage-gated, type V, alpha)
- Slc8a1 (solute carrier family 8 (sodium/calcium exchanger), member 1)
- Snta1 (syntrophin, acidic 1)
- Sntb1 (syntrophin, basic 1)
- Sntb2 (syntrophin, basic 2)
- Tpm2 (tropomyosin 2, beta)

Pathway: Amlodipine Action Pathway
Identifier: PW000391
